Organism: Homo sapiens
Source: Harmonizome dataset DisGeNET Gene-Disease Associations
Set type: disease
Association: gene-disease associations curated from genetic association studies
Measurement: genetic association by data aggregation from genome-wide association and other genetic association studies

Genes (7):
ARHGEF5 BDNF BMAL1 CYCS HAVCR1 TIMELESS TPI1

Gene list: Hyperthymic State
Link: https://www.disgenet.org/browser/0/1/0/C0859021
